Gene set: GOBP_POSITIVE_REGULATION_OF_TRANSLATIONAL_INITIATION
Species: Mus musculus
Database: MSigDB 2026.2.Mm, GO biological process
Description: positive regulation of translational initiation
Exact source: GO:0045948

Members (51):
- Akt1 (Akt serine/threonine kinase 1)
- Akt1s1 (AKT1 substrate 1)
- Akt2 (Akt serine/threonine kinase 2)
- Atxn3 (ataxin 3)
- Boll (boule homolog, RNA binding protein)
- Dazl (deleted in azoospermia-like)
- Ddx3x (DEAD box helicase 3, X-linked)
- Depdc5 (DEP domain containing 5)
- Dhx29 (DExH-box helicase 29)
- Dnajc3 (DnaJ heat shock protein family (Hsp40) member C3)
- Eif2ak4 (eukaryotic translation initiation factor 2 alpha kinase 4)
- Eif2b1 (eukaryotic translation initiation factor 2B, subunit alpha)
- Eif2b2 (eukaryotic translation initiation factor 2B, subunit 2 beta)
- Eif2b3 (eukaryotic translation initiation factor 2B, subunit 3)
- Eif2b4 (eukaryotic translation initiation factor 2B, subunit 4 delta)
- Eif2b5 (eukaryotic translation initiation factor 2B, subunit 5 epsilon)
- Gpr155 (G protein-coupled receptor 155)
- Habp4 (hyaluronic acid binding protein 4)
- Khdrbs1 (KH domain containing, RNA binding, signal transduction associated 1)
- Lamtor1 (late endosomal/lysosomal adaptor, MAPK and MTOR activator 1)
- Larp1 (La ribonucleoprotein 1, translational regulator)
- Mettl3 (methyltransferase 3, N6-adenosine-methyltransferase complex catalytic subunit)
- Mtor (mechanistic target of rapamycin kinase)
- Nck1 (non-catalytic region of tyrosine kinase adaptor protein 1)
- Nprl2 (NPR2 like, GATOR1 complex subunit)
- Ogt (O-linked N-acetylglucosamine (GlcNAc) transferase (UDP-N-acetylglucosamine:polypeptide-N-acetylglucosaminyl transferase))
- Pkp1 (plakophilin 1)
- Ppp1r15a (protein phosphatase 1, regulatory subunit 15A)
- Prkaa1 (protein kinase, AMP-activated, alpha 1 catalytic subunit)
- Prkaa2 (protein kinase, AMP-activated, alpha 2 catalytic subunit)
- Prrc2b (proline-rich coiled-coil 2B)
- Rheb (Ras homolog enriched in brain)
- Rnf152 (ring finger protein 152)
- Rps6kb1 (ribosomal protein S6 kinase B1)
- Rps6kb2 (ribosomal protein S6 kinase B2)
- Rptor (regulatory associated protein of MTOR, complex 1)
- Rraga (Ras-related GTP binding A)
- Rragc (Ras-related GTP binding C)
- Rxra (retinoid X receptor alpha)
- Samtor (S-adenosylmethionine sensor upstream of mTORC1)
- Sh3bgrl (SH3-binding domain glutamic acid-rich protein like)
- Tbk1 (TANK-binding kinase 1)
- Tnf (tumor necrosis factor)
- Tsc2 (TSC complex subunit 2)
- Uhmk1 (U2AF homology motif (UHM) kinase 1)
- Usp4 (ubiquitin specific peptidase 4)
- Wdr24 (WD repeat domain 24)
- Ythdf1 (YTH N6-methyladenosine RNA binding protein 1)
- Ythdf2 (YTH N6-methyladenosine RNA binding protein 2)
- Ythdf3 (YTH N6-methyladenosine RNA binding protein 3)
- Ywhag (tyrosine 3-monooxygenase/tryptophan 5-monooxygenase activation protein, gamma polypeptide)
